Organism: Caenorhabditis elegans
Source: WormEnrichr library GO Biological Process 2018
Set type: genes annotated to a Gene Ontology biological process

Genes (10):
ced-3 ric-7 egl-1 ced-4 unc-78 gsnl-1 aipl-1 twf-2 ced-9 unc-60

Gene set: actin filament depolymerization (GO:0030042)
